Organism: Homo sapiens
Source: Human Reference Atlas ASCT+B tables
Organ: allen brain
References: Siletti, Kimberly et al. 2022. "Transcriptomic diversity of cell types across the adult human brain." bioRxiv. https://doi.org/10.1101/2022.10.12.511898; https://doi.org/10.1101/2022.10.12.511898

Gene markers (3):
LINC02055, MYO3B, OTX2-AS1

Cell type: Midi_440, allen brain
Located in: brain
